# 22RV1 PROSTATE TenPx24

Organism: Homo sapiens
Source: Enrichr library CCLE Proteomics 2020
Set type: proteins with high abundance in a cell line or tissue by mass spectrometry
Resource: https://portals.broadinstitute.org/ccle

Genes (854):
RUBCN, GADD45GIP1, SDHB, HADHB, AR, BOLA3, GTPBP10, SF3A2, SFPQ, NDRG4, HMGN5, TMEM141, POLR2L, SNRNP27, SLITRK5, KIFBP, MRPL9, LSM4, ZNF445, MRPL48, GOLGB1, SAMD1, CAMK2D, CHLSN, MTERF2,
PCK2, C2CD2L, CLPB, WDR5, RBMXL3, BBS9, HNRNPR, PHB1, NDUFS4, FILIP1, ACO2, RELN, HSP90B1, ZBTB48, CIRBP, SIRT6, AUH, EPHB1, TOMM20, CALB1, CPE, SDR39U1, RNF13, RNPC3, HINT2,
TRIM36, ZNF385B, SCG3, DLX1, FHIT, ACADSB, CKMT1A, ZNF513, WASF3, HASPIN, MRPS25, CCDC51, HSPB6, BCAT2, LMNB1, MCEE, L2HGDH, PGAM2, ILF3, ZNF146, NUDT21, ATF3, TSLIG3B, MERTK, MRPS11,
PON1, GCC1, MRPL16, ZSCAN25, COQ6, SAP30, HINT3, IVD, GNG4, PDHX, GNPTAB, CDYL2, DDIT3, GINS1, SPINK1, THEM4, DLX2, KHDRBS2, MRPL58, EEA1, SPATA33, KANSL2, NSL1, COQ7, SLC9A1,
MRPL42, NABP2, CYCS, SPOUT1, TOMM40, FIS1, MRPL46, BDP1, POLDIP3, MTHFD2L, HDHD5, TRIM3, SUOX, GDF15, CACNA2D1, RRP15, IRF2BP1, RNF43, HAPSTR1, PDIA4, ALDH4A1, USF2, INTS10, CMC2, MRPL10,
HOXB13, MRPL57, TFAP4, DCHS2, ZNF888, HSD17B4, ERGIC1, NBPF1, UQCRFS1, GLUD1, RBMXL1, SPIN2B, ATP5PF, BICRAL, ZCRB1, TAF6, CHERP, TMEM106C, DPP7, MRPL15, STARD3NL, HIBADH, FAM50B, OTX1, CHGB,
ALDH7A1, CYB5D2, ARG2, PLPP6, NAPB, VCX3B, MRPL41, TADA2A, ZFX, H2AX, MDC1, DNAJC19, ELAPOR1, DMTF1, OLFM1, PPIL2, MRPL19, PMF1-BGLAP, FAM194C, MRPL27, MRPL18, NONO, CACNB2, C1orf174, NME3,
MMUT, SRSF10, NXT1, XRCC1, ZNF692, EWSR1, MRPL1, TADA2B, RNF185, EIF1AY, BRD7, ZBTB1, ATP5F1A, NIPSNAP1, HMG20B, IGLL5, CENPT, MOCS1, MRPL30, PNPT1, TRIM24, GATA3, NPR1, MB, RDH13,
SAP18, ACIN1, AKAP17A, AKAP9, RBM41, POLR3F, GLI4, SYP, PMS2CL, ATP5IF1, PTRH1, MRPL39, RSRC1, ATP5ME, LYRM7, GSR, PLCE1, DGCR6L, HNRNPA0, HSPD1, DDX42, CASZ1, TAF5, FDX2, MTG1,
TFAP2B, TSKU, CBX4, IK, SRRT, IDH3B, REV1, SRSF9, SINHCAF, GATD3, DLST, ING5, RNPS1, ZSCAN12, CBX5, NFKBIL1, HNRNPA2B1, MARVELD2, GPT2, TASP1, GABPB2, DNAJC30, ZNF444, NUCB2, TLCD1,
ACADM, ALDH5A1, GLRX2, SRSF7, IFT70A, ZNF316, APLP1, H2BC1, DNAJA3, TACO1, RAB5B, GRPEL2, TBX3, IGHG3, TSPAN8, DIDO1, NXF2, GAS2, H2BC14, RUSC1, RBM15B, ST3GAL1, POLR1C, PET100, NDUFAF1,
CBX8, CDKN1B, HSCB, LARP7, EFNA1, NDUFB9, MIA3, XIRP1, C11orf52, SNRNP40, CPSF7, GORASP1, MRPL24, RIMS2, LUC7L2, LIG3, CISD3, MTARC1, SRSF11, SDHA, SCO2, SRSF5, PIGX, HSD17B8, PRPF40B,
PMPCA, CCAR2, NFASC, PBLD, NDUFS1, HNRNPM, HPN, U2AF1, CFAP58, VGF, RRP36, PGAM5, ECSIT, MRPL38, VEZF1, ZNF830, MLX, ZBTB14, RBM14, ZNF581, SMUG1, GCAT, POF1B, MBLAC2, MSI1,
EPC1, ATP5F1D, ZFP64, MRPS23, CTNNA1, AP3B2, KDM6B, RPRD1A, MRPS7, COA5, UNG, TOMM70, MRPS22, STOML2, ACSM3, EXOSC4, MSRB2, CDK19, FH, NIPSNAP3A, CELF1, ICA1, ANGEL2, HYOU1, DIRAS2,
ZNF740, TLE3, NDUFA6, RING1, KLF4, NEGR1, NOP10, PIM1, ZNF24, PHC1, IBA57, BRD4, ZNF296, OSGEPL1, C18orf32, TRA2A, BPHL, PCGF2, MAD1L1, MED6, RNF6, MRPL28, CCNB3, PHC2, NFS1,
ZNF839, SORCS1, EML6, ZNF623, MANSC1, PPHLN1, MRPS35, SSX2, TEX15, ATP5PD, BDH1, MTIF3, IDH3G, PHF14, ZKSCAN1, SETDB2, ARSA, ENKD1, NUP58, CCDC28B, MYBPH, ZSCAN21, PLEKHA6, NKX3-1, C5orf24,
SLC25A22, FAM76B, CPSF6, MGME1, ZNF446, GNB2, CLPP, PLA2G7, FOLH1, ISCU, MYCL, NUFIP1, BAHD1, RCC1, ZNF358, R3HCC1, MRPL45, MLPH, AZGP1, RFC4, RBM17, CCDC86, DNASE2, N4BP2L2, FAM76A,
ACAD8, MRPL14, KANSL1, GTF3C2, CBARP, RABL3, JTB, HES1, NSUN7, HNRNPH2, POLR1F, NUMA1, ZC3H6, SMPDL3A, LSM10, GOLGA3, ECH1, COX18, SCP2, POLR3GL, CBX7, ABHD11, ASB9, MBD2, ZNF652,
PDZD11, LTBR, H2AZ2, UQCC2, TP73, ZNF688, MRPL17, UNC119B, CBLL1, ZC3H10, MDK, NDUFS3, IQSEC2, CTCF, UQCRC2, IDH3A, DAZAP1, RAD52, GMEB1, ISOC2, MCCC2, SRSF8, PKD1, MTRES1, COA3,
ATP5F1B, MDH2, MINDY4, ZNF768, MMAB, RBM4B, CCAR1, CISD1, BCKDHA, SRSF6, CENPN, PDE3B, TAF13, MAOA, ZKSCAN4, ZBTB7B, CENPQ, MLLT3, ALYREF, USF1, TPSAB1, LIN7A, FSAF1, ATP5PO, MRPL13,
NUP54, RCC1L, MPL, JADE1, GIPC3, HAX1, FOXRED1, NPDC1, MMAA, HNRNPL, IGFBP2, MRPS18A, MIA2, BORCS7, RALY, SNRPD2, CCSAP, ARHGAP39, AGK, RBMX, MRPL49, DMAP1, WIZ, ETFB, GTPBP3,
SHMT2, GLYATL2, ETFDH, RBM10, VCF1, TSTD1, ECHS1, TXNRD2, PEX1, SUCLG1, THNSL1, SLC4A2, MANF, SRSF2, ANK3, NQO2, ZNF91, SGF29, MRPS10, AIFM1, KHDRBS1, HBP1, NIPSNAP2, CYB561, PET117,
ENPP4, PARN, ALDH3A2, EPHX2, SRSF3, ECI1, DLG1, MRPL37, UBN2, TAF4, PPP1R9A, MLLT6, GORAB, NDUFS5, C14orf93, BORCS8, ZNF503, FAM162A, D2HGDH, FAM111B, TMPO, PIK3R6, USP54, RBBP8NL, SH2B2,
UQCC6, ATAD3A, ZBTB32, TRIM67, BORCS5, DLD, MRPL32, ECI2, HMBOX1, MRPL55, DDX17, ZNF669, ZC3H11A, FKBP1B, PRSS21, ALDH9A1, GLYR1, ATF4, SNRPD3, ZNF771, H2BC11, ARVCF, AP1AR, CKMT2, COMTD1,
RCOR3, DSN1, NUDT6, TSHZ2, DHRS4, ETFA, CUX1, NDUFB10, CITED2, CD320, SMPDL3B, SSX5, DECR2, DDX23, ACADS, MED4, VPS72, WDR13, PRPF31, DHRS4L1, PARD3B, ECHDC2, LMNB2, TOMM6, PHC3,
SNRPB, CCDC167, ZNF568, MCCC1, IGFBP3, PXMP2, FKBP2, IGSF21, MRPS18B, ANG, CRCP, CTAGE15, CTNND1, ELAVL1, ARID5A, MACROD1, TMED4, MED13L, MRPL23, SCARB1, TIMM44, MYEF2, PHF10, NDUFV1, MRPL53,
GCHFR, PRADC1, ATPAF1, ARFIP2, LUC7L3, DDAH1, ALPL, MEAF6, MRPL11, PPA2, CGN, SMARCC2, BORCS6, TRIM15, CENPS, RDH11, MRPS16, NUP42, COQ3, C1orf35, NDUFA12, FOXA1, RBMY1B, SELENOM, MNT,
NDUFA10, PLCH1, OXSM, CBR4, SYTL5, DENND3, CTAGE1, ATG4A, MRPL33, TXN2, ZMYM5, NRF1, SF3B6, CHDH, MRPL50, PCSK1N, TTC31, PRDX3, POLR3D, SAFB, TARDBP, MRPS26, POLR1H, CS, PRUNE2,
EDRF1, POLR2G, SUDS3, ZNF746, CTSF, SYTL2, PARP1, MRM2, NMNAT1, AKR7A3, ZNF384, HPGD, CRELD2, MUC13, CPT2, FECH, CTNNA2, PARS2, MAGEA3, ZNF397, C8orf82, CADM2, RBMXL2, SUMF2, NCAM2,
RBM22, CHAMP1, MYPOP, UBTF, CLPX, NFIX, PTN, CETN2, CLGN, ABCA10, COQ8A, FAAH, PMPCB, NTRK3, CENPU, SUCLG2, CKB, CDH1, TSPOAP1, SDF2L1, POLR2E, CLCA2, ANGPTL4, BCKDHB, C1orf116,
CPSF4, DGCR8, SUPT20H, ZBTB10, STX1A, PDE4DIP, PURG, DBT, NAAA, GPATCH4, ABHD10, MEIOC, DNAJC3, MRPL4, STK31, ZNF3, BCOR, BUD31, ESYT1, TAF9B, GAR1, MRPL44, CHCHD6, HMGCL, MRPL43,
STMN3, CA3, DCXR, TXNL4A, FSIP2, IKZF5, FKBP5, ALCAM, E4F1, ATP5F1E, CHCHD1, GNB3, CDC40, PACSIN1, MRFAP1, ADIRF, PDHB, MNDA, SLC41A2, CLMN, THAP11, HOGA1, TRIM28, TSFM, FAM185A,
PCDHA13, PDHA1, HADH, COQ5, TNRC18, FGL2, POLR1G, ZNF326, SPRYD4, ALDH6A1, GOLGA1, DLAT, SRSF4, HSD17B10, TUFM, PKMYT1, PPP1R16A, PRPF3, MRPS28, BBX, CILP2, GFER, HIC2, PTGES2, PPIB,
SP7, SHANK2, RNF20, TRPT1, NIPSNAP3B, SUGP1, BCORL1, TRA2B, WNK4, TMT1A, TEX264, HNRNPAB, MRPL34, KGD4, STEAP2, UQCRC1, DHTKD1, TFAP2A, SORBS1, HNRNPF, TCEA3, FAHD1, CLU, MRPL54, KLC2,
ZNF276, MRPL40, ZSCAN18, SP1
